Repaglinide Action Pathway
Mus musculus, SMPDB, Enrichment Map gene sets

Identifier: SMP0000454
Note: members projected from human orthologs

Genes (6):
- Slc2a2 (solute carrier family 2 (facilitated glucose transporter), member 2)
- Ins2 (insulin II)
- Cacna1a (calcium channel, voltage-dependent, P/Q type, alpha 1A subunit)
- Cacnb1 (calcium channel, voltage-dependent, beta 1 subunit)
- Abcc8 (ATP-binding cassette, sub-family C member 8)
- Cacna2d2 (calcium channel, voltage-dependent, alpha 2/delta subunit 2)
